DisGeNET
Organism: Homo sapiens
Source: Enrichr
Each entry lists genes associated with a disease.

ATP6V1A, CLN3, ATP6V1E1, HEXA, PLP1, PPT1, ATP6V0A2 (Psychomotor deterioration)
CYP17A1, GRIA3, GRIA1, CYP2D6, PRL, GRIK2 (Psychosexual Disorders)
FMR1, TAL1, MOK, KRT7, SCLY, AGER, ESR1, MFGE8 (Psychoticism)
IL1A, IL15, IFNG, TLR9, CCL17, MBL2, TLR4 (Pulmonary Aspergillosis)
HDAC5, BMPR2, HDAC4, HDAC1, CAV1, KCNK3, SMAD9 (Pulmonary Hypertension, Primary, 1, With Hereditary Hemorrhagic Telangiectasia)
HDAC5, BMPR2, HDAC4, HDAC1, CAV1, KCNK3, SMAD9 (Pulmonary Hypertension, Primary, Fenfluramine-Associated)
COL1A2, COL1A1, EFEMP2, INVS, FOXF1, ADA (Pulmonary Valve Insufficiency)
GLRA1, HEXA, GM2A, LAMA2, SPECC1L, MATR3, MID1, GPHN (Pulmonary aspiration)
GPR143, PIK3R1, ELP1, OCRL, PTEN, PHOX2B (Pupillary abnormality)
ATXN3, COQ2, IGFALS, PRNP, DBH, SOD1 (Pure Autonomic Failure)
NR5A1, PSMC3IP, NUP107, FSHR, MRPS22, BMP15, SPIDR (Pure Gonadal Dysgenesis, 46, XX)
KIF5A, SPAST, KIF5C, PNPLA6, CYP7B1 (Pure hereditary spastic paraplegia)
PTH, CTSK, IGF1, IL6R, GH1, MCL1 (Pycnodysostosis)
GHR, HMGA2, IGF1, TAFAZZIN, GH1 (Pygmy (disorder))
ACHE, LAMA3, ITGB4, AFP, ITGA6, LAMC2, PLEC (Pyloric Atresia)
MBNL1, IHPS5, APOA1, NOS1, NKX2-5, GAPDH (Pyloric Stenosis, Infantile Hypertrophic 1)
RBM28, GCH1, SPG16, IFT122, FIG4 (Pyramidal tract dysfunction)
ACTB, G6PC3, HMOX1, POTEF, RAC2, HIF1A, SOD2 (Qualitative abnormality of granulocyte)
GGTLC3, GGTLC5P, GGTLC4P, TREH, GGT2P, GGT1 (RADIAL-RENAL SYNDROME)
UVRAG, TAT, RPE65, CKAP4, TP63 (RAPP-HODGKIN SYNDROME)
DLG4, PITPNM3, PTK2B, GUCA1A, GUCA2A (RETINAL CONE DYSTROPHY 1)
COL18A1, COL2A1, ATOH7, FZD4, TGFB2, NDP, TSPAN12, PPARD (RETINAL NONATTACHMENT, NONSYNDROMIC CONGENITAL)
RET, RASGRF1, COG4, RCC1, OTC, RPGR, SOS1 (RETINITIS PIGMENTOSA 3)
REG3A, LPIN1, TNFSF15, MYC, PDAP1, RP9, METTL9 (RETINITIS PIGMENTOSA 9)
NGFR, CAV3, RMDN2, CDC42BPA, EGFR (RIPPLING MUSCLE DISEASE 1)
BMP2, FLNA, IHH, GDF5, BMPR1B (Radial deviation of the 2nd finger)
SMOC2, IFNG, HSPB3, HSPB2, FGF2, DSPP, HSPB1, TP53 (Radicular Cyst)
ASB10, CYP1B1, HLA-A, HMX1, LTBP2 (Raised intraocular pressure)
GRIA3, GRM3, IFNG, SCN1A, FCER2, IFNAR1 (Rasmussen Syndrome)
GRIA3, GRM3, IFNG, SCN1A, CDR3, IFNAR1 (Rasmussen subacute encephalitis)
CD177, THPO, ITPA, CALR, JAK2 (Reactive thrombocytosis)
ITGB2, VANGL1, NCF2, IL10RB, CYBB, CYBA, NCF1 (Rectal abscess)
SFRP2, APC, SMAD4, CDKN2A, WIF1 (Rectal polyp)
FCGR3A, CPAT1, NDUFAB1, CD19, AKT1, ATM, BTK, TP53 (Recurrent Chronic Lymphoid Leukemia)
NCF2, STAT3, CYBB, CYBA, NCF1 (Recurrent Staphylococcus aureus infections)
PSENEN, BTK, PSEN1, LYST, CTSC (Recurrent cutaneous abscess formation)
PPP1R15B, SLC22A5, INSR, MC2R, MRAP, MEN1, NFKB2, GCK (Recurrent hypoglycemia)
POLA1, AICDA, NFKBIA, TNFRSF13B, NBN (Recurrent infection of the gastrointestinal tract)
IFNGR1, STAT1, IFNGR2, CYBB, ISG15, TYK2, IL12RB1 (Recurrent mycobacterial infections)
PNP, PTPRC, ADA, RAG1, IL7R, RAG2 (Recurrent opportunistic infections)
